GO0005159 insulin like growth factor receptor binding
Homo sapiens, miEAA, miRWalk GO mature

microRNAs (49):
hsa-let-7a-5p, hsa-let-7e-5p, hsa-let-7i-5p, hsa-miR-103a-3p, hsa-miR-122-5p, hsa-miR-124-3p, hsa-miR-125b-5p, hsa-miR-126-3p, hsa-miR-132-5p, hsa-miR-141-3p, hsa-miR-145-5p, hsa-miR-148a-3p, hsa-miR-150-5p, hsa-miR-152-3p, hsa-miR-155-5p, hsa-miR-16-5p, hsa-miR-186-5p, hsa-miR-194-5p, hsa-miR-19a-3p, hsa-miR-19b-3p, hsa-miR-200a-3p, hsa-miR-200b-3p, hsa-miR-200c-3p, hsa-miR-204-5p, hsa-miR-21-5p,
hsa-miR-217-5p, hsa-miR-221-3p, hsa-miR-222-3p, hsa-miR-223-3p, hsa-miR-26b-5p, hsa-miR-27a-3p, hsa-miR-29a-3p, hsa-miR-29b-3p, hsa-miR-29c-3p, hsa-miR-30b-5p, hsa-miR-30c-5p, hsa-miR-32-5p, hsa-miR-324-5p, hsa-miR-335-5p, hsa-miR-33a-5p, hsa-miR-376a-3p, hsa-miR-429, hsa-miR-615-5p, hsa-miR-7-5p, hsa-miR-877-5p, hsa-miR-92a-3p, hsa-miR-93-5p, hsa-miR-96-5p, hsa-miR-98-5p
